Organism: Homo sapiens
Source: Harmonizome dataset NURSA Protein-Protein Interactions
Set type: interacting protein
Association: protein-protein associations by co-occurrence of proteins in complexes recovered using IP-MS
Measurement: protein complex by immuno-precipitation followed by mass spectrometry

Genes (1):
- TAF4 (TATA-box binding protein associated factor 4)

Gene list: TAF8
TAF8 RNA polymerase II, TATA box binding protein (TBP)-associated factor, 43kDa. This gene encodes one of several TATA-binding protein (TBP)-associated factors (TAFs), which are integral subunits of the general transcription factor complex TFIID. TFIID recognizes the core promoter of many genes and nucleates the assembly of a transcription preinitiation complex containing RNA polymerase II and other initiation factors. The protein encoded by this gene contains an H4-like histone fold domain, and interacts with several subunits of TFIID including TBP and the histone-fold protein TAF10. Alternatively spliced transcript variants have been described, but their biological validity has not been determined. [provided by RefSeq, Jul 2008] (NCBI Entrez Gene Database, 129685)
Link: http://www.ncbi.nlm.nih.gov/gene/129685
